Microtubule plus end polymerases (MTPP)
Drosophila melanogaster, FlyBase gene groups

Identifier: FBgg0001385
Parent terms: subgroup of Transferases (TRFS)

Members (1):
- msps (mini spindles)
